Organism: Xenopus laevis
Source: Gene Ontology annotations
Aspect: biological process
Evidence codes: IEA electronic annotation

Genes annotated directly (3):
- pex14.S (peroxisomal biogenesis factor 14 S homeolog): acts upstream of or within, IEA
- pex13.L (peroxisomal biogenesis factor 13 L homeolog): acts upstream of or within, IEA
- pex14.L (peroxisomal biogenesis factor 14 L homeolog): acts upstream of or within, IEA

GO term: protein import into peroxisome matrix, docking
The process in which a complex formed of a peroxisome targeting sequence (PTS) receptor bound to a PTS-bearing protein docks with translocation machinery in the peroxisomal membrane.
Identifier: GO:0016560
Synonyms: peroxisome matrix protein import, docking; protein docking during peroxisome matrix protein import; protein docking during protein import into peroxisome matrix; protein docking during protein transport into peroxisome matrix; protein transport into peroxisome matrix, docking
Parent terms: is a intracellular protein localization; part of protein import into peroxisome matrix
